Organism: Mus musculus
Source: MSigDB 2026.2.Mm, GO molecular function

Members (17):
Tmem223, Mettl17, Mterf4, Malsu1, Gtpbp6, Mrm2, Taco1, Guf1, Mtg2, Uqcc5, Smim26, Gtpbp10, C1qbp, Nsun4, Oxa1l, Mpv17l2, Ndufab1

Set: GOMF_MITOCHONDRIAL_RIBOSOME_BINDING
mitochondrial ribosome binding
Exact source: GO:0097177
